# GO0034976 response to endoplasmic reticulum stress

Organism: Homo sapiens
Source: miEAA, miRWalk GO mature

microRNAs (28):
- hsa-miR-484
- hsa-miR-421
- hsa-miR-93-5p
- hsa-miR-196a-5p
- hsa-miR-1229-3p
- hsa-miR-1-3p
- hsa-miR-26b-5p
- hsa-miR-423-3p
- hsa-miR-155-5p
- hsa-miR-19b-3p
- hsa-miR-21-5p
- hsa-miR-125b-5p
- hsa-miR-615-3p
- hsa-miR-130b-3p
- hsa-miR-215-5p
- hsa-miR-196b-5p
- hsa-miR-7-5p
- hsa-miR-16-5p
- hsa-miR-335-5p
- hsa-miR-183-5p
- hsa-miR-375-3p
- hsa-miR-186-5p
- hsa-miR-342-3p
- hsa-miR-92a-3p
- hsa-miR-96-5p
- hsa-miR-192-5p
- hsa-miR-214-3p
- hsa-miR-124-3p
